Organism: Homo sapiens
Source: Harmonizome dataset HMDB Metabolites of Enzymes
Set type: metabolite
Association: protein-metabolite associations by manual literature curation
Measurement: association by literature curation

Genes (34):
LIPA, APOA1, PNPLA4, DGAT1, SLC27A1, CPT1B, LPL, MOGAT2, PNLIPRP2, DGAT2, LIPF, PNPLA3, APOE, MOGAT3, CETP, PNLIPRP1, PLB1, APOA5, APOA4, MTTP, P4HB, CES1, CD36, CPT1A, PNLIP,
CEL, MGLL, CPT2, LIPC, APOC3, LIPE, LIPG, APOB, MOGAT1

Set: TG(14:0/18:3(9Z,12Z,15Z)/18:0)
Link: http://www.hmdb.ca/metabolites/HMDB42754
